Disease: congenital disorder of glycosylation type II
Species: Rattus norvegicus
Database: Alliance of Genome Resources disease annotations
Description: A congenital disorder of glycosylation that involves malfunctioning trimming or processing of the protein-bound oligosaccharide chain.
Identifier: DOID:0050571
Synonyms: CDG II; CDGII; congenital disorder of glycosylation type 2
Parent terms: is a congenital disorder of glycosylation
Child terms with annotated genes: congenital disorder of glycosylation type IIbb (1); congenital disorder of glycosylation type IIr (1); congenital disorder of glycosylation type IIt (1); congenital disorder of glycosylation type IIv (1); congenital disorder of glycosylation type IIw (1); congenital disorder of glycosylation type IIy (1); congenital disorder of glycosylation type IIz (1); congenital disorder of glycosylation type IIa (1); congenital disorder of glycosylation type IIb (1); congenital disorder of glycosylation type IIc (1); congenital disorder of glycosylation type IId (1); congenital disorder of glycosylation type IIe (1); congenital disorder of glycosylation type IIf (1); congenital disorder of glycosylation type IIg (1); congenital disorder of glycosylation type IIh (1); congenital disorder of glycosylation type IIi (1); congenital disorder of glycosylation type IIj (2); congenital disorder of glycosylation type IIk (1); congenital disorder of glycosylation type IIl (1); congenital disorder of glycosylation type IIm (1); congenital disorder of glycosylation type IIn (1); congenital disorder of glycosylation type IIo (1); congenital disorder of glycosylation type IIp (1); congenital disorder of glycosylation type IIq (1); immunodeficiency 47 (1)
Evidence codes: IEA electronic annotation

Associated genes (4):
- Uggt1 (UDP-glucose glycoprotein glucosyltransferase 1): implicated via orthology, IEA based on UGGT1 (Hsa)
- Tmem165 (transmembrane protein 165): implicated via orthology, IEA based on GDT1 (Sce)
- Stx5 (syntaxin 5): implicated via orthology, IEA based on STX5 (Hsa)
- Slc35c1 (solute carrier family 35 member C1): implicated via orthology, IEA based on Gfr (Dme)

Further genes annotated to more specific terms (24):
Atp6ap1 Atp6ap2 B4galt1 Camlg Cog1 Cog2 Cog3 Cog4 Cog5 Cog6 Cog7 Cog8 Ctns Edem3 Galnt2 Get4 Mgat2 Mogs Slc35a1 Slc35a2 Slc37a4 Slc39a8 Vma12 Vma22
